GO term: detection of stimulus involved in sensory perception
Species: Xenopus tropicalis
Database: Gene Ontology annotations
Description: The series of events involved in sensory perception in which a sensory stimulus is received and converted into a molecular signal.
Identifier: GO:0050906
Synonyms: sensory detection of stimulus; sensory perception, sensory transduction of stimulus; sensory perception, stimulus detection; sensory transduction
Parent terms: is a detection of stimulus; part of sensory perception
Child terms with annotated genes: detection of chemical stimulus involved in sensory perception (141); detection of light stimulus involved in sensory perception (2); detection of mechanical stimulus involved in sensory perception (7)
Aspect: biological process
Evidence codes: IEA electronic annotation

Genes annotated directly (2):
- ppef1 (protein phosphatase, EF-hand calcium binding domain 1): acts upstream of or within, IEA
- ppef2 (protein phosphatase, EF-hand calcium binding domain 2): acts upstream of or within, IEA

Further genes annotated to more specific terms (150):
or65b8, LOC100489384, t2r21, t2r37, t2r53, LOC100495033, LOC116409584, LOC116409639, LOC100488505, t2r5, LOC100497608, LOC116409642, LOC116409587, t2r6, LOC116411025, LOC116409637, t2r36, t2r22, LOC101730344, LOC116409647, LOC116409546, LOC100489435, LOC101735195, t2r4, t2r3,
t2r41, t2r46, ptprq, LOC100492027, LOC100489874, LOC100492564, or16h2c, t2r50, t2r23, t2r15, or64i1, LOC116408616, LOC116409552, LOC100495989, rgs9bp, t2r9, or64i4, tas2r45, LOC116409555, or2t2, LOC116409645, rtp3a.3, LOC116408612, LOC100494870, LOC100485112,
LOC116409646, or13ar3, t2r20, LOC100494661, LOC116407775, gpr148, LOC116409553, or10bn1b, LOC100486257, LOC116408614, or64j1, t2r8, tas2r39, LOC116409648, t2r52, t2r26, t2r10, LOC100489544, LOC100497451, LOC100495609, LOC100498544, LOC116411024, LOC116408613, LOC101731190, tmc1,
LOC100494566, LOC100498228, LOC101730256, t2r17, tas2r13, LOC100485036, t2r35, or2t4, LOC116406832, LOC100488285, LOC108648841, tas2r8, LOC100497132, LOC116409554, LOC100496130, LOC116407540, chrna10, LOC100496978, LOC116411739, LOC116409556, LOC116409649, rtp3, LOC116409545, LOC116409632, or64i3,
tas2r7, LOC116406809, LOC101734834, LOC116409585, t2r14, tmem87b, tmc2l, LOC100496538, t2r49, LOC100491799, or65b3, LOC116409550, LOC116409548, t2r7, LOC116408611, LOC116409633, t2r13, LOC116409547, gnat2, LOC100489228, t2r2, or64h1, LOC100492238, t2r30, or16h2b,
t2r42, LOC100485793, LOC116411045, LOC116409644, t2r24, gnat1, LOC116409631, tmem120a, LOC108648843, rtp3b, LOC100494404, t2r19, LOC100485695, t2r38, t2r48, or5l1, t2r43, tas2r4, LOC116409549, t2r25, LOC116409593, t2r47, t2r34, LOC101731479, rtp3e
